Phenotype: decreased papilloma incidence
Species: Mus musculus
Database: Mouse Genome Informatics, Mammalian Phenotype annotations of single-gene genotypes
Description: fewer than the expected number of benign tumors consisting of villous or arborescent outgrowths of fibrovascular stroma covered by neoplastic epithelial cells occurring in a specific population in a given time period
Identifier: MP:0020438
Parent terms: is a decreased classified tumor incidence

Genes whose perturbation gives this phenotype (2):
- Nop53 (NOP53 ribosome biogenesis factor): Nop53<tm1Asuz>/Nop53<+> PMID:21804542
- Pak1 (p21 (RAC1) activated kinase 1): Pak1<em1Yuwa>/Pak1<em1Yuwa> PMID:35240107; Pak1<em1Yuwa>/Pak1<+> PMID:35240107
